Set: PMC3921136-CIN-13-2014-021-s001.pdf-51-CSRNP2 CSRNP2
Species: Homo sapiens
Database: Enrichr library Rummagene transcription factors
Study: PMC3921136
Set type: gene sets mined from supplementary tables of open-access papers
Resource: https://rummagene.com/

Genes (76):
CCN2, CHTF8, CSRNP3, CSRP1, CSRP2, CSRP3, CST11, CST3, CST5, CST6, CST7, CST9, CST9L, CST9LP1, CSTA, CSTB, CSTF1, CSTF2, CSTF2T, CSTF3, CSTL1, CTAG1A, CTAG1B, CTAGE1, CTAGE15,
CTAGE4, CTAGE6, CTAGE8, CTAGE9, CTBP1, CTBP2, CTBS, CTDP1, CTDSP1, CTDSP2, CTDSPL, CTDSPL2, CTF1, CTH, CTHRC1, CTLA4, CTNNA1, CTNNA2, CTNNA3, CTNNAL1, CTNNB1, CTNNBIP1, CTNNBL1, CTNND1, CTNND2,
CTNS, CTPS1, CTPS2, CTR9, CTRB1, CTRB2, CTRC, CTRL, CTSA, CTSB, CTSC, CTSD, CTSE, CTSF, CTSG, CTSH, CTSK, CTSL, CTSO, CTSS, CTSV, CTSW, CTSZ, CTTN, DERPC,
MIA2
